MOLP-2
Homo sapiens, Harmonizome dataset Klijn et al., Nat. Biotechnol., 2015 Cell Line Gene Expression Profiles

cell line derived from haematopoietic_and_lymphoid_tissue (Cancer Cell Line Encyclopedia)

Set type: cell line
Association: gene-cell line associations by differential expression of gene across cell lines
Measurement: gene expression by RNA-seq

High expression (1642):
MRPL42P5, PREB, HSD17B8, SSR4, KLF2, EML2-AS1, FICD, TRIM27, DNAJB9, MIS12, CTDNEP1, DERL2, EIF1AD, SKIC2, CCDC32, CCDC30, MEI1, CASP3, RHOQ, CPNE5, RING1, ERLEC1, LYG2, HCG18, NELFE,
SDF2L1, ABHD1, CLN6, ATP6V1E2, SELPLG, ISCU, ILRUN, HLA-DOB, TRIM39, TRAF3, GPS2, TXNDC11, PFDN6, LARP1B, RAB36, MOGS, RXRB, PPIB, RNF167, UBE2J1, CBX7, SPCS2, RWDD2A, PPP1R11, BTAF1,
HERPUD1, DAXX, IFNAR1, PRDX4, HCST, HDDC3, ALG2, TMEM256, ATAD3C, CARMIL1, TBC1D9, SNX22, SLC38A10, INO80B, ZBTB9, INCA1, PEX6, CRELD2, HSPA13, DNASE2, UFL1, APBA3, WDR46, POLR1HASP, CUL9,
TIMM10B, TRIM39-RPP21, C2orf81, TMEM256-PLSCR3, MFNG, ZZEF1, BET1L, MAP3K1, ARFGAP3, NFKBIL1, SEC23B, ZNF786, C12orf57, RASGRP3, C2, LOC145783, TAPBPL, C6orf89, ARMC2, CFAP97, DLEC1, PITPNA-AS1, CTSS, ZNF865, FLJ41757,
PCDH12, M6PR, ZNF343, SLC25A45, CREB3L2, RAB30, RTBDN, DEF6, MAN2B1, RINL, ZFP36, LTN1, TEKT4P2, SNX25, EDEM2, INPP5K, VARS1, HMGA1P8, TMEM102, GHDC, CADPS2, NEK8, RNASEK-C17orf49, CUTA, ZNF594,
FLT3LG, CTU1, SRPRA, HEATR5B, RNF135, UBE2G1, KCTD20, MIEF1, WDR11, DERL3, SEPTIN1, NFX1, SMAP2, RASGRP1, SMCR8, SNORD104, TRAPPC11, ZNG1B, MGAT2, EML2, CUL7, CRYBG3, CALML4, GOSR2, BTG2,
IRF2, ICAM3, PCGF5, ABCG5, SLC13A4, ERN1, HARBI1, HSPBAP1, RPP21, TAS1R3, ZBTB11-AS1, BSCL2, RRP8, UBL7, ARSA, ZNF550, ATP13A1, ABCC10, UBXN4, FBXW7, ZDBF2, GMPPB, PRR5, RPS19BP1, GUSBP4,
BACC1, ZNF587B, MIR497HG, FBXO46, RPLP1, NXPE3, LOC100507554, ZNF485, LOC100049716, INTS5, GTSE1-DT, RNF113A, STT3B, C6orf47, RPS11, AUP1, SYVN1, TRIB1, HYKK, USP3-AS1, DENND2C, CNPY3, ANKRD16, POLR1H, ESCO1,
UFSP2, POLR1B, PIGP, CCDC163, SLC9B1, ZNF324B, CLK3, CUTALP, LOC100507053, TNFRSF11A, MAPK13, SLC9B2, VMAC, TAPBP, CDK17, PPCDC, C1orf220, KCNK6, SNHG33, SEC16B, TUSC2, CDK2AP2, PELI1, FKBP2, GCC1,
UFM1, LOC100507306, KLF13, ATF6, EDEM1, ZNF600, MARCHF8, CAMTA2, ISG20L2, ZNF557, USP3, ODAD1, ISG20, ZNF800, SLC25A51, CATSPER2P1, TOP6BL, CASP10, BRPF3, EYS, MATN1-AS1, ALDH16A1, LINC00667, SNHG21, MYDGF,
TP53INP1, INPP4A, NLRP1, DYRK4, QPCTL, PRR34, YIPF3, NFE2L1, MANF, CLEC2D, DNAJC10, ORMDL1, FBXL13, ZNF296, GPR160, CCDC191, SERP1, DDOST, MYBBP1A, DNAJC4, PGBD4, GID4, ZNRF2P1, SLC30A6, ATF6B,
FBXO48, C2orf76, IGFLR1, POGLUT1, ZNHIT2, MICOS13, B4GALT3, TOP3A, RPUSD2, LOC100128164, NPRL2, SLC35E1, GPANK1, TRIM26, TMEM140, LOC100147773, LRRC28, PHF3, UNC50, TXNDC5, LINC00997, ZSCAN22, NUCB1, CRSP8P, DNPH1,
TJAP1, UBA52, DDX18, OCEL1, ZNF558, MIR4750, BHLHE41, CRY2, SNX15, OXNAD1, DPM2, EIF2AK3, TMEM258, TMEM230, TBCC, B9D1, SPCS1, ACVR1C, FAM227A, DESI1, PRR34-AS1, IFNAR2, SMARCAD1, ELP5, ZNF275,
NCF2, ERCC4, ZFP69B, UGGT1, NAGA, VOPP1, SNORA24, TMEM186, MESD, YPEL3, MYO15A, MCM3AP, TCF4, TRABD, LOC100506922, GLT8D1, ABHD14A, INO80B-WBP1, PIAS1, NOTCH4, PRR29, BLTP3A, BORCS5, LAG3, DXO,
LDLRAD4, FDXACB1, CERK, DQX1, ACRBP, RALGPS2, PRKD2, MIR611, ATP8B2, PTPN6, TTC7A, CYP2R1, SEC24D, TOR3A, CBX4, LTBP4, LOC100289098, KIF2A, AFTPH, CIAO1, RPS5, RPL28, ANKRD37, PIP5KL1, ATG13,
SNU13, IRAK1BP1, MATN1, SPCS3, LINC00957, SF3B2, CEP128, CD27, BANF1, EML6, ABCB9, PMM2, FANCE, CD27-AS1, DCTD, DPAGT1, SLC67A2, SSR1, POLR3E, TENT5C, COL9A2, TAF10, CISD2, TBC1D17, DCAF17,
FNDC3A, PPP1R21, AGA, ORAI2, ZNF232, POLL, STX5, HYOU1, TMCO1, TSSC4, CYP27B1, MCM3AP-AS1, LOC100272217, ROPN1L, SWT1, TPP2, BNIP2, RPS17, SLC38A9, SUB1, IFT27, IFT20, UBR2, FKBP11, TUT1,
P2RX5, SNRPC, LY6G5C, RIOX2, THAP5, MIR4453, THADA, ZBTB32, FBH1, CCDC28A, CROCC, WEE2-AS1, GPSM3, METTL23, SSR2, LOC653739, ZNF780B, B3GAT3, LDLRAP1, AKAP19, BLOC1S6, ETV2, TPST2, TTC31, CCNC,
LMAN1, NOMO1, TRMT1L, MEA1, MED8, ADAMTSL5, SMCHD1, DHX33, SELENOS, IL10RB, USP28, MIR3652, IL6R, AGBL3, LOC100506804, PLCL2, CCNDBP1, LOC100507283, OXLD1, TMEM184C, DPM3, ACSS1, ITSN2, TUT7, ARHGAP45,
CFAP68, AQP3, MED11, HSP90B1, LINC00652, ZNF688, PDCD7, IQSEC1, RASA4CP, NDUFA6-DT, BLOC1S5-TXNDC5, EXOSC5, GOLGB1, RNASEK, CYREN, ZDHHC14, TMEM218, TAP2, COPE, BMI1, IQCH-AS1, PPIL1, SLC25A42, LOC728975, TMEM52,
R3HDM4, NHLRC3, NEB, CREBL2, PLPP5, NUDT22, DNAJB14, FBXO25, MLLT3, C19orf73, UBIAD1, ZBTB26, NSMCE3, PBX2, ZPR1, TVP23B, SNHG20, PEX39, MTDH, DENND5B, NKIRAS1, SNX19, FBXW4P1, CDKN1B, MGC72080,
LOC100132731, MCL1, TTC17, UCHL5, SOS1, PLSCR3, GALNT1, PDCD2L, C11orf71, GNG3, RPAIN, ZNF544, UBE2G2, PIERCE2, CHST15, TIRAP, PDIA6, SLC33A1, TRIM69, RPS18, FBXO16, SNORD35B, FBXL14, ZNF473, HNRNPUL2-BSCL2,
ZNF252P, ZNF554, SELENOK, GSPT1, MRPL34, LOC285819, SCAMP3, CCDC112, COMMD3-BMI1, CLPTM1L, SLCO3A1, H1-2, CARD8-AS1, DNHD1, ZNF747, VPS36, MIR4453HG, MIR635, COMMD3, ZSWIM7, PIM2, AURKAP1, ICMT-DT, PIM1, EBLN3P,
POP5, ULK3, LOC100507437, PLXNC1, SEC11C, CDNF, PRKAR2A-AS1, OSTC, ZBTB38, DNAAF4-CCPG1, TECPR1, PYROXD1, TUBGCP6, ARSG, SLC5A2, SKOR1, METTL14, CHID1, EAF2, BAG5, ZBTB22, ARHGAP30, PRMT2IP, LOC728730, DNAH7,
NOMO2, SEC61A1, SLC39A7, SH3BGR, MSANTD4, VPS13C, RIC1, CCPG1, USP38, PRPF19, CCDC88B, GPR179, ADORA2A, CTNS, FERMT3, ATP6V1G2, SEL1L, TOMM6, POLH, MOB2, LOC100129781, MST1, GAL3ST3, FAM174C, DENND1B,
BMP6, BCL2, FRG1BP, USP6, ZNF416, FSCN2, NPHP3-AS1, RRP12, C17orf100, ZNF222, CNNM3-DT, SSR4P1, LOC642236, PRDM1, LOC100507599, CARS1, ERGIC3, MINAR1, WDR81, ALG5, RAB33B, H4C16, NATD1, CHAC1, LOC554206,
ZNF773, ORMDL3, C2CD2L, MANEA, PRIMPOL, SH2B2, PAQR6, KRTCAP2, ANAPC5, ST6GALNAC4, TMC3, ZNF235, LOC148413, WDR25, ZNRF2P2, AP5B1, DVL2, CFL1P1, BICD1, AKAP10, PHC1, CPEB4, LINC00662, VPS39, VAMP4,
LINC01144, CFAP96, RNMT, EIF3G, TMT1A, IMP3, SRPRB, ZFAT-AS1, AGBL2, DRC9, NFKBIE, PRKD3, PDIA5, DAD1, CLIC2, PPOX, SLC50A1, TMEM50B, UBE4A, MRPS18A, ASPHD2, EPOP, PACS1, PDCD4, ZNF48,
MTMR4, CARD8, RECQL, SH2D3C, CDC5L, TMEM44-AS1, U2AF1L4, DNAJC1, OGT, MUS81, BAK1, LOC100507291, TOR2A, AMPD1, CCDC88C, KIAA0513, FAS, GAB1, TRAPPC10, GOLT1B, PIK3C2A, MROH8, HLA-F, ATP6V1C2, SRSF8,
ASXL2, SEC61B, PLEKHO1, GNL1, SIRAL2, RPL7L1, QTRT1, ZNF599, ZNF202, MRPS14, H1-4, STK38, RWDD4, KLHDC3, DIS3L, UAP1, TNFRSF10A-DT, CYBC1, ZNF573, RUSF1, RAG1, LTB, NFKB2, APH1B, MARK3,
FHAD1, FIBP, SNORD76, PYGO2, PEX16, SLC25A4, CEBPZ, ZSCAN29, COG3, RPL37, DST, INHBE, KAT2A, TAF8, ANKLE1, LIMD1, EIF1, FUZ, ACTL10, TEPSIN, PBXIP1, CRIPT, SNX29, SLC6A9, BAG6,
IL4I1, CREBRF, WIPI1, NLRP9, ZNF318, MAN2A1, VPS51, SFT2D3, PGGHG, SIRT6, GANC, CRNKL1, TRMT112, ZNF22, ZNF70, ZNF384, MPI, APOBEC3D, PRORSD1P, H1-10-AS1, CHCHD5, H2AC6, CCR10, LOC100507460, SPTBN2,
TLR9, SHLD2, SEC24B-AS1, SCRN3, EPCIP-AS1, ABHD16A, ZNF227, PPARA, MZF1, DDX49, SIL1, LIMD1-AS1, AOC3, ANKRD49, MSTO1, PABIR1, ATM, EIF2S3, ARIH2OS, SLC35C1, FKBPL, KIF21B, MBD1, TOLLIP-DT, SNORD81,
ZNF274, ZNF526, FBXL22, ZNF844, VCPKMT, EIF3C, TSG101, NPAS1, CRLF3, ZFAT, LOC100507462, SMIM29, A1BG, MIR877, ALKBH5, ABCF1, ROCK1P1, NFYA, DNAJC3, DPY19L2P3, KCNN3, ERP29, ASIC3, AP3D1, APTX,
WDR45, PRR3, BTN3A3, EFCAB12, PIGW, SLC1A4, IL10RB-DT, GMPPA, CMTR1, PARP3, UBA7, SPMIP4, PIGF, MCEE, ZNF619, FCRLB, LOC153684, JAK3, TRRAP, RIOK3, TEX9, URB1-DT, TMEM223, RPS25, POLR1C,
RSAD1, NUDT8, MTF1, CARMIL3, NICN1, HSH2D, USP19, ZNF181, GGACT, SYMPK, SCARNA12, DUSP5, STT3A, MST1P2, DTWD1, USP16, TTLL9, USP4, ZNF252P-AS1, MIR4680, GATD3, SP140, HSPA5, GALK1, CBLN3,
FOXO4, SCAND2P, SECISBP2, NAMPT, CEP350, LOC391322, FMNL1, DPP8, DOCK11, CIMAP1B, PPM1M, ZNF30, GOLPH3L, WARS1, RPLP2, TNXB, ELL, B2M, DRG2, TMEM214, TSSK6, MSTO2P, PIH1D1, SAMD9L, TIMM29,
ST6GAL1, LOC440028, SEC23IP, LOC100270804, SDHAF1, ZNRD2, HOMER2, UBA5, ERVK3-1, RINT1, ARID5A, ZSWIM6, PRCP, MRM1, EEF1B2, ANKRD42, ZFP69, GPATCH11, NCOA3, SYNE3, CXXC1, ZNF772, LOC646762, MED13L, ABHD3,
MAN1A1, IRF7, SLC39A3, GORASP2, GPHRA, BMP8B, USP30-AS1, PSD4, PHACTR1, WNT10B, LIG4, PHF1, CATIP, PEX12, MIR4793, NEURL4, SPCS2P4, SLC10A7, ITM2C, XRRA1, ITGB7, VPS54, LOC646021, MAGT1, TRADD,
LOC100287329, TGFBR3L, SLC2A11, MAP4K1, LOC648987, TBC1D10C, SSPN, GUSB, TMEM138, SHPK, BIRC3, EML3, AP1AR, BET1, ZNF324, RABEP1, LY75-CD302, CIMAP2, CCDC134, LOC100287049, GALK2, SDHAF2, ITPR3, MCUR1, ARL5A,
NHLRC4, SND1, STK38L, ARHGAP9, NDUFAF8, ZNF546, MAP3K2, TLNRD1, DNAJC3-DT, LRRK1, FEM1A, HCG25, LOC100134091, ERICH6, LOC100507547, RPN2, AARS2, UFSP1, PATL2, ARR3, CYP2D6, KBTBD3, FRS3, ATF5, HEXA,
FGF7P3, ZNF646, HCLS1, ANKRD44, LOC100505564, NEIL1, BLOC1S3, GNG7, LOC374443, BBIP1, ZNF22-AS1, MED26, THEM4, ZNF3, SUGT1P3, ZNF653, PDIA4, RECQL5, ANKIB1, PPP3CC, PFKFB1, LOC100288846, CBY3, ZNF816, TFIP11,
MIR4751, RPS21, MAP3K10, SEC24C, STX17-AS1, SLC35E2B, MARF1, CIAO2A, COPS3, CLP1, ZBTB6, SRPK1, TMF1, METTL25B, LRWD1, RAB37, TRPM7, PDE4A, SNORD44, CYTH1, TIFA, RGP1, CBX3P2, FTH1P3, LOC100293044,
CSK, MAP2K7, C22orf46P, FCHO1, ZBTB7A, THAP11, SCYL3, EDEM3, DCAF8, NDUFB7, CYB5D2, RPS13, ANKRD28, LOC100129931, ZNF830, FCHSD2, PDCD11, CCDC97, ACBD4, SLC16A13, MTMR14, ELMOD2, BTN3A1, CRTC2, UNC13B,
ARID3A, SP140L, CCDC91, NIFK, BORCS6, XPOT, COA5, LSM10, SSR3, LOC100506713, TMEM238, NDST2, XAB2, LOC100130219, SMIM15, PTK2B, DDX50, METTL3, LOC100288842, POLR3C, VPS35L, ACP2, A1BG-AS1, MED20, P2RY11,
HSP90B3P, PCMTD1, RHOBTB2, SNORD14A, ITGAM, LIPE, CSNK2B, ASB3, TBCEL, ANKRD12, THEMIS2, PELP1, NPIPA2, GGA1, ERGIC2, ANKZF1, RAC2, RAD51-AS1, CTR9, PDE4C, PNRC1, PTPN4, C19orf12, EPB41, SETD9,
HOXA-AS3, TSACC, OAS2, ING4, ZNRD2-DT, LRRC37A6P, RRP36, SNORD14B, PPT2, NOL6, CHKB-DT, HTRA2, RNPEPL1, DLL4, GGT1, BRD2, ARHGEF3, PPP4R3B, ZNF419, C2orf42, CLUHP3, SOCS7, RASA2, ARHGAP4, LOC730183,
ZNF266, DUSP28, CYB5R4, SNORD42B, GRAMD1A, HAX1, DLX4, MFSD8, ZGPAT, SHMT1, KBTBD7, SRP14-DT, TOX4, GFOD1, CCNL1, EML5, ZFP64, NEK4, CREG1, SLC27A3, ZNF592, WASHC1, CYB561D2, NUBP1, WRAP73,
LOC100506469, ITIH4, MPND, BACH1, DDIAS, MAP3K7, COPZ2, MRPL53, PPP3CA-DT, RAD51D, TMC8, REX1BD, C15orf61, ZFAND6, CD4, ABHD18, LOC100506379, ZNF404, TRMT61A, WASHC3, BICRAL, TTC38, KDM5A, PGM3, ADAP2,
JRKL, WHR1, LOC100505932, NEU3, CYTOR, ARFGEF2, CPLANE2, GATM, SCOC-AS1, ZNF45, GRN, C19orf25, IFIH1, SART1, RPL36, ANKDD1A, TMEM259, SNORD83A, GAPDHS, WASH3P, ANKEF1, TFEB, HDAC5, GSK3A, PABPC4,
LOC100508408, FOXN3-AS1, KDM7A-DT, LIME1, EZH1, GDF9, SDF2, FYRD1, NUCB2, ABHD15, PTRH2, ZNF749, UFC1, TRAF3IP3, ZNF32, LOC554249, ANG, PKDREJ, PIGM, CPT1B, NUP62, MTRR, ALG9, KCNH4, SNORA8,
RFX5, FAM78A, CASD1, GCC2, SNORD34, SEC14L1, AEN, TLR1, DPH2, SYTL1, LOC100294145, MAP4K2, MINDY1, MAD2L1BP, NSUN6, ZNF791, LOC344967, FAM8A1, SS18L2, SWSAP1, UBAC2-AS1, CATSPERG, MIR3658, RASSF5, NIFK-AS1,
POLR3GL, CCDC15, ZNF655, TEX19, MARCHF9, TSGA10, TTC16, ZNF770, MICB, BBC3, LOC100129215, GPR75-ASB3, TSEN15, YBEY, IRF5, C11orf24, RNF39, SLC35B1, CCDC167, OARD1, AFAP1-AS1, EIF3K, SNORD14C, TDP1, CDKN2AIP,
FARSA, RPL23A, NEU1, KLHL10, ACTR1B, LINC00663, LTK, CD37, IZUMO4, RPL27, KHK, PARP16, SMDT1, MEF2B, SYNRG, CCDC102B, GCN1, LIPT1, LINC01023, VPS13A, TIMCC, YDJC, URB1, SCARNA16, SNORD83B,
TREX1, C6orf62, SNORD14D, GABARAP, CFAP298, LOC100653247, NTAN1, FAM227B, PLD3, TMEM121, WDR83OS, ACAP1, PAAF1, TBC1D14, KIAA0040, TLCD4, METTL18, LOC100289561, STAT2, COL4A3, HYCC2, KBTBD8, SOS1-IT1, PPAN-P2RY11, SCAMP2,
PDCD4-AS1, SH3GLB2, ZNF142, C9orf43, CFAP410, SNORD48, PRDM2, WDR83, ZMYND10, TIGD4, FBXO8, IRF2BP1, HPX, KCTD18, STARD5, GEMIN7, HYPK, VEGFA, HMOX1, SCARNA10, SNORA44, YIPF2, TRMT13, ZNF407-AS1, SNHG3,
GMDS-DT, C16orf86, RASGRF1, LOC155060, SLC1A5, TXNDC15, RMC1, FBXO10, TMED2, NPIPA1, AGAP6, TTC21A, MIF4GD, BCDIN3D, NBR1, TBX6, BBS12, CSTF2T, E2F2, KLC4, MIAT, FAM120AOS, RPN1, CSGALNACT2, BORCS8-MEF2B,
SNORA21, CHKB-CPT1B, PARP12, RPL27A, BMP8A, NCSTN, COL4A4, MIR4258, TRAM2-AS1, ASAH2B, LYL1, ALG10, BLTP1, CARMIL2, LRP2BP, MTHFR, EBAG9, ZNF551, ZC3H10, SGF29, UNC93B1, PAOX, SNHG8, MBD2, OAS1,
XKR8, RRN3, ZNF26, TREX2, MSMP, CDV3, LYG1, URI1, KDM7A, FAU, PDIA3, PAIP2B, PDIK1L, TMEM216, KLF3-AS1, NAGK, HINT2, GCSAM, PSAP, TRAPPC8, ARID3B, SUGP1, TLE6, MON1A, ADSL,
ZNF586, LOC400590, LOC644656, MTRF1, RNU7-1, LAMTOR2, BCL2L11, CDR2, RPS19, MIR3934, TNFAIP8, IL23A, ANKRD36B, CELF6, SLC35H1, BRAF, MYO1D, LZTR1, CDC16, ETFRF1, NFIL3, UBA6-DT, PIGV, ICE2, SNAI3,
SLC66A3, TMEM198, ARL14EP, MAN1A2, SESN2, STARD7-AS1, GBA2, PHRF1, NFKB1, NCOR1, CORO1A, LINC00921, NPIPA5, LOC100506302, NBPF15, C2CD5, UBALD2, UTP14A, KLHL20, RO60, TM2D3, DUSP22, VKORC1, PALB2, C1orf53,
IQCB1, RBM6, FRG1, LINC03124, THAP7, TRIM72, TSEN2, TLE3, EOLA1, ZNF300, PSAT1, B3GALT4, CSGALNACT1, ZBED4, TMEM151B, HDAC10, UHMK1, APOBEC3F, POLG2, ACTR8, OGFRP1, NOP53, OST4, TAFAZZIN, RELB,
BIRC6, BCL6B, ATP8B5P, MAPK14, TRAPPC6A, KDM2A, LOC100506207, NTHL1, ZNF555, VPS13A-AS1, LOC730101, SLC26A5, TPRKB, CHST7, USE1, LEMD3, DEAF1, METTL13, INPP5B, CAPN7, SRM, ITGAL, PPIE, KLHL15, KIZ,
METTL4, MAST3, ADORA2A-AS1, MARS1, NCR3LG1, ARL2-SNX15, ZDHHC21, MEIS2, UCK2, SLC35A1, LOC100131564, PEMT, MBLAC1, TRIM35, ALKBH8, RAB11FIP2, SESN1, HASPIN, SLC29A1, RPS10P7, WDR88, ZNF79, MAN2A2, LINC00847, NSMCE4A,
GABPB1-AS1, R3HDM1, THAP7-AS1, C19orf38, SNORA55, GEMIN6, ZAN, OCLM, LOC100507250, OSBP, LMBRD2, BMF, KCNK7, GTF3A, DNAH3, MYO5A, ERAP1, DEXI, RNH1, N4BP2, MDS2, SNORD35A, FRAT1, USF1, BCAN,
C1QTNF9B, ADM5, LOC642846, ZNG1F, IFI16, LINC01816, ZNF189, DENND4B, FABP6, PYCARD-AS1, ADM2, TMEM9B, REXO1, ZNF446, H1-10, DENND1C, EPHA10
